Disease: Osteoarthritis of hip
Species: Homo sapiens
Database: DisGeNET, all sources
UMLS: C0029410
Class: Disease or Syndrome

Score 0.3 or more (20):
COL11A1 COMP SMAD3 HFE GDF5 IL11 SMO CHADL RUNX2 TNC ITIH1 LMX1B LTBP3 MAPT HDAC9 ASTN2 FILIP1 CRHR1 DMP1 DIABLO

Score 0.1 to 0.3 (44):
COL10A1 MMP13 ADAMTS5 TGFB1 FRZB COL2A1 ACAN BMP5 PLEC TGFA FTO CLCN7 DYNC1I1 EP300 ERG HLA-B HLA-DPB1 LTBP1 NF1 MAP2K6 TRAPPC2 TGFBR3 SLBP H2BC4 SUPT3H
CRADD FGF18 TACC3 MLXIP COLGALT2 RPRD2 GNL3 DELEC1 UQCC1 GLT8D1 GSDMC TRPV4 BTNL8 CCDC33 LRIG3 RFLNA GLIS3 ASTN2-AS1 LINC02742

Score below 0.1, mostly text-mined (100):
- IL6 (interleukin 6)
- IL1B (interleukin 1 beta)
- ASPN (asporin)
- CALM1 (calmodulin 1)
- CALM2 (calmodulin 2)
- IL1A (interleukin 1 alpha)
- IL1RN (interleukin 1 receptor antagonist)
- CXCL8 (C-X-C motif chemokine ligand 8)
- IL17A (interleukin 17A)
- CALM3 (calmodulin 3)
- COL1A1 (collagen type I alpha 1 chain)
- COL9A1 (collagen type IX alpha 1 chain)
- DIO2 (iodothyronine deiodinase 2)
- MMP3 (matrix metallopeptidase 3)
- PTHLH (parathyroid hormone like hormone)
- VEGFA (vascular endothelial growth factor A)
- ADAMTS3 (ADAM metallopeptidase with thrombospondin type 1 motif 3)
- TLR10 (toll like receptor 10)
- ACR (acrosin)
- AIF1 (allograft inflammatory factor 1)
- ALPL (alkaline phosphatase, biomineralization associated)
- ARSA (arylsulfatase A)
- ATF3 (activating transcription factor 3)
- BGLAP (bone gamma-carboxyglutamate protein)
- BID (BH3 interacting domain death agonist)
- BMP4 (bone morphogenetic protein 4)
- CALCA (calcitonin related polypeptide alpha)
- CD44 (CD44 molecule (IN blood group))
- CHIT1 (chitinase 1)
- COL9A2 (collagen type IX alpha 2 chain)
- COL11A2 (collagen type XI alpha 2 chain)
- CTNNB1 (catenin beta 1)
- E2F1 (E2F transcription factor 1)
- ESR1 (estrogen receptor 1)
- FGF2 (fibroblast growth factor 2)
- FN1 (fibronectin 1)
- GALNT3 (polypeptide N-acetylgalactosaminyltransferase 3)
- GLA (galactosidase alpha)
- GRINA (glutamate ionotropic receptor NMDA type subunit associated protein 1)
- IGFBP3 (insulin like growth factor binding protein 3)
- IGFBP7 (insulin like growth factor binding protein 7)
- IL4R (interleukin 4 receptor)
- MATN1 (matrilin 1)
- ADAM11 (ADAM metallopeptidase domain 11)
- MMP1 (matrix metallopeptidase 1)
- MMP9 (matrix metallopeptidase 9)
- MYD88 (MYD88 innate immune signal transduction adaptor)
- MYO6 (myosin VI)
- NFKBIA (NFKB inhibitor alpha)
- PHB1 (prohibitin 1)
- PITX1 (paired like homeodomain 1)
- RAD51 (RAD51 recombinase)
- S100A12 (S100 calcium binding protein A12)
- CCL3 (C-C motif chemokine ligand 3)
- CCL22 (C-C motif chemokine ligand 22)
- SFRP1 (secreted frizzled related protein 1)
- SFRP4 (secreted frizzled related protein 4)
- SOX9 (SRY-box transcription factor 9)
- SP1 (Sp1 transcription factor)
- SPP1 (secreted phosphoprotein 1)
- TNF (tumor necrosis factor)
- TNFAIP6 (TNF alpha induced protein 6)
- TP53 (tumor protein p53)
- TWIST1 (twist family bHLH transcription factor 1)
- VCAM1 (vascular cell adhesion molecule 1)
- BAG6 (BAG cochaperone 6)
- ANP32A (acidic nuclear phosphoprotein 32 family member A)
- NCOA3 (nuclear receptor coactivator 3)
- TNFSF11 (TNF superfamily member 11)
- SOCS3 (suppressor of cytokine signaling 3)
- ADAMTS4 (ADAM metallopeptidase with thrombospondin type 1 motif 4)
- MMRN1 (multimerin 1)
- DKK1 (dickkopf Wnt signaling pathway inhibitor 1)
- SENP6 (SUMO specific peptidase 6)
- CHST11 (carbohydrate sulfotransferase 11)
- SOST (sclerostin)
- TENT5A (terminal nucleotidyltransferase 5A)
- PRPF40A (pre-mRNA processing factor 40A)
- CDC50A (cell division cycle 50 P4-ATPase accessory subunit A)
- RETN (resistin)
- KLHL42 (kelch like family member 42)
- WNT10A (Wnt family member 10A)
- WNT5B (Wnt family member 5B)
- DCSTAMP (dendrocyte expressed seven transmembrane protein)
- TCF7L1 (transcription factor 7 like 1)
- DOT1L (DOT1 like histone lysine methyltransferase)
- IL17F (interleukin 17F)
- APCDD1 (APC down-regulated 1)
- MIRLET7E (microRNA let-7e)
- ERVK-7 (endogenous retrovirus group K member 7)
- ERVK-8 (endogenous retrovirus group K member 8, envelope)
- ACTD (Acetabular dysplasia)
- DIP (interstitial pneumonitis, desquamative, familial)
- ERVK-10 (endogenous retrovirus group K member 10)
- ERVK-9 (endogenous retrovirus group K member 9)
- ERVK-21 (endogenous retrovirus group K member 21, envelope)
- ERVK-18 (endogenous retrovirus group K member 18)
- ERVK-25 (endogenous retrovirus group K member 25)
- ERVK-24 (endogenous retrovirus group K member 24)
- ERVK-19 (endogenous retrovirus group K member 19, envelope)
